# Cowden syndrome 1

Organism: Saccharomyces cerevisiae S288C
Source: Alliance of Genome Resources disease annotations
Evidence codes: IEA electronic annotation

A Cowden syndrome that is characterized by macrocephaly, multiple noncancerous tumors and hamartomas, and dark freckles on the penis, and has material basis in heterozygous germline mutation in the PTEN gene on chromosome 10q23.

Associated genes (1):
- TEP1 (putative phosphatidylinositol-3,4,5-trisphosphate 3-phosphatase): implicated via orthology, IEA based on PTEN (Hsa), Pten (Mmu); IEA based on PTEN (Hsa) | marker via orthology, IEA based on PTEN (Hsa)

Identifier: DOID:0050657
Synonyms: BZS; CS; CWS1; macrocephaly, multiple lipomas and hemangiomata; macrocephaly, pseudopapilledema and multiple hemangiomas; macrocephaly, pseudopapilledema, and multiple hemangiomata
Parent terms: is a autosomal dominant disease; is a hemangioma; is a Cowden syndrome; is a Multiple Primary Neoplasms; is a Macrocephaly; is a Hereditary Neoplastic Syndromes
